positive regulation of TOR signaling
Candida albicans SC5314, Gene Ontology annotations

Any process that activates or increases the frequency, rate or extent of TOR signaling.

Identifier: GO:0032008
Synonyms: positive regulation of target of rapamycin signaling pathway; positive regulation of target of rapamycin signalling pathway; positive regulation of TOR signaling pathway; positive regulation of TOR signalling pathway; up regulation of TOR signaling pathway; up-regulation of TOR signaling pathway
Parent terms: is a regulation of TOR signaling; is a positive regulation of intracellular signal transduction
Regulates: positively regulates TOR signaling
Child terms with annotated genes: positive regulation of TORC1 signaling (8)
Aspect: biological process
Evidence codes: IBA biological aspect of ancestor; IEA electronic annotation

Genes annotated directly (3):
- SEC13 (GTPase-activating protein): involved in, IBA
- CAALFM_C200870WA (uncharacterized protein): acts upstream of or within, IEA
- CAALFM_CR10510WA (uncharacterized protein): acts upstream of or within, IEA

Further genes annotated to more specific terms (7):
- CAALFM_C304460WA (uncharacterized protein)
- CAALFM_C702090CA (uncharacterized protein)
- CAALFM_CR01130WA (uncharacterized protein)
- CAALFM_CR03180WA (uncharacterized protein)
- GTR1 (Rag GTPase)
- RHB1 (putative GTPase)
- SEH1 (Seh1p)
